# ABalaaapa

Organism: Caenorhabditis elegans
Source: WormBase anatomy annotations

embryonic cell

Genes expressed here (5):
- hlh-2 (Helix-loop-helix protein hlh-2): WBPaper00002826
- hcp-3 (Histone H3-like centromeric protein hcp-3): uncertain, WBPaper00005281
- elt-6 (Transcription factor elt-6): WBPaper00040986; WBPaper00004833
- egl-18 (Putative transcription factor egl-18): WBPaper00004833
- nhr-2 (Nuclear hormone receptor family member nhr-2): uncertain, WBPaper00002779

Genes expressed here: WBPaper00040986 (20):
- fkh-4 (Forkhead box protein fkh-4)
- lin-26 (Transcription factor lin-26)
- eor-1 (C2H2-type domain-containing protein;Zinc finger protein)
- ceh-41 (Homeobox domain-containing protein)
- zip-8 (bZIP transcription factor 8)
- dpl-1 (Transcription factor dpl-1)
- ref-2 (Zinc finger transcription factor ref-2)
- C25D7.10 (TPT domain-containing protein)
- sup-37 (C2H2-type domain-containing protein)
- madf-10 (MADF domain-containing protein)
- R144.3 (C2H2-type domain-containing protein)
- pbrm-1 (Bromo domain-containing protein;HMG box domain-containing protein)
- gadr-1 (pseudo)
- F21D5.9 (C2H2-type domain-containing protein)
- ceh-43 (Homeobox domain-containing protein;Homeobox protein ceh-43)
- saeg-2 (Suppressor of activated egl-4 protein 2)
- ref-1 (Regulator of fusion ref-1)
- egl-27 (Egg-laying defective protein 27;GATA-type domain-containing protein)
- dhhc-10 (Palmitoyltransferase)
- ceh-21 (Homeobox protein ceh-21)

Identifier: WBbt:0006688
Parent terms: is a embryonic cell
